Organism: Xenopus tropicalis
Source: Gene Ontology annotations
Aspect: cellular component
Evidence codes: IBA biological aspect of ancestor; IEA electronic annotation

Genes annotated directly (3):
- cog3 (component of oligomeric golgi complex 3): located in, IEA
- golga2 (golgin A2): located in, IEA | is active in, IBA
- gosr1 (golgi SNAP receptor complex member 1): located in, IEA

Genes annotated directly: is active in, IBA (8):
- akap9 (A-kinase anchoring protein 9)
- golgb1 (golgin B1)
- kdelr1 (KDEL endoplasmic reticulum protein retention receptor 1)
- kdelr2 (KDEL endoplasmic reticulum protein retention receptor 2)
- lrpap1 (LDL receptor related protein associated protein 1)
- map6 (microtubule associated protein 6)
- trappc6a (trafficking protein particle complex subunit 6A)
- trappc6b (trafficking protein particle complex subunit 6B)

Further genes annotated to more specific terms (2):
trappc3, trappc3l

GO term: cis-Golgi network
The network of interconnected tubular and cisternal structures located at the convex side of the Golgi apparatus, which abuts the endoplasmic reticulum.
Identifier: GO:0005801
Synonyms: cis Golgi network
Parent terms: is a intracellular membrane-bounded organelle; part of Golgi apparatus
Child terms with annotated genes: cis-Golgi network membrane (2)
